OFLOXACIN
Homo sapiens, Harmonizome dataset DGIdb Drug Targets 2026

An oxazinoquinolone carrying carboxy, fluoro, methyl and 4-methylpiperazino substituents. A synthetic fluoroquinolone antibacterial agent, it inhibits the supercoiling activity of bacterial DNA gyrase, halting DNA replication. (Chemical Entities of Biological Interest Ontology, CHEBI_7731)

Link: https://dgidb.org/results?searchType=drug&searchTerms=OFLOXACIN
Set type: drug
Association: protein-drug associations by data aggregation and curation
Measurement: association by data aggregation

Genes (12):
- TAS2R9 (taste 2 receptor member 9)
- GSR (glutathione-disulfide reductase)
- IL1B (interleukin 1 beta)
- ABCC1 (ATP binding cassette subfamily C member 1 (ABCC1 blood group))
- IL2 (interleukin 2)
- G6PD (glucose-6-phosphate dehydrogenase)
- CYP2C9 (cytochrome P450 family 2 subfamily C member 9)
- CYP2C19 (cytochrome P450 family 2 subfamily C member 19)
- CYP1A2 (cytochrome P450 family 1 subfamily A member 2)
- CYP2D6 (cytochrome P450 family 2 subfamily D member 6 (gene/pseudogene))
- HSD17B10 (hydroxysteroid 17-beta dehydrogenase 10)
- CYP3A4 (cytochrome P450 family 3 subfamily A member 4)
